Organism: Homo sapiens
Source: miEAA, GO Annotations indirect mature

microRNAs (861):
hsa-miR-1297, hsa-miR-4748, hsa-miR-4720-5p, hsa-miR-1910-3p, hsa-miR-3978, hsa-miR-125b-5p, hsa-miR-4755-5p, hsa-miR-29a-3p, hsa-miR-3612, hsa-miR-3619-3p, hsa-miR-6875-3p, hsa-miR-6871-3p, hsa-miR-4509, hsa-miR-211-5p, hsa-miR-744-3p, hsa-miR-548b-5p, hsa-miR-4677-5p, hsa-miR-5692b, hsa-miR-631, hsa-miR-548ap-3p, hsa-miR-484, hsa-miR-9500, hsa-miR-5193, hsa-miR-1915-5p, hsa-miR-4719,
hsa-miR-6891-5p, hsa-miR-302c-3p, hsa-miR-302a-3p, hsa-miR-222-3p, hsa-miR-513a-3p, hsa-miR-548a-5p, hsa-miR-889-3p, hsa-miR-466, hsa-miR-3907, hsa-miR-548c-3p, hsa-miR-370-3p, hsa-miR-4476, hsa-miR-873-5p, hsa-miR-18a-3p, hsa-miR-6873-5p, hsa-miR-3162-5p, hsa-miR-16-5p, hsa-miR-27b-3p, hsa-miR-4698, hsa-miR-4761-3p, hsa-miR-4799-5p, hsa-miR-1343-3p, hsa-miR-1197, hsa-miR-590-5p, hsa-miR-33a-5p,
hsa-miR-5691, hsa-miR-181b-5p, hsa-miR-203a-5p, hsa-miR-504-5p, hsa-miR-4506, hsa-miR-548aq-5p, hsa-miR-5586-5p, hsa-miR-373-3p, hsa-miR-3616-3p, hsa-miR-30d-5p, hsa-miR-6783-3p, hsa-miR-6780a-3p, hsa-miR-7156-3p, hsa-miR-369-3p, hsa-miR-377-3p, hsa-miR-92a-1-5p, hsa-miR-4650-3p, hsa-miR-510-3p, hsa-miR-29b-3p, hsa-miR-449a, hsa-let-7e-5p, hsa-miR-650, hsa-miR-6820-5p, hsa-miR-6769b-5p, hsa-miR-7113-5p,
hsa-miR-578, hsa-miR-320d, hsa-miR-149-3p, hsa-miR-4666b, hsa-miR-766-5p, hsa-miR-5582-5p, hsa-miR-3690, hsa-miR-518a-5p, hsa-miR-548ak, hsa-miR-367-3p, hsa-miR-6829-3p, hsa-miR-548k, hsa-miR-4306, hsa-miR-6836-3p, hsa-miR-155-5p, hsa-miR-33a-3p, hsa-miR-6721-5p, hsa-miR-4796-3p, hsa-miR-4667-5p, hsa-miR-221-5p, hsa-miR-3714, hsa-miR-3620-3p, hsa-miR-3163, hsa-miR-4733-3p, hsa-miR-103a-3p,
hsa-miR-6812-5p, hsa-miR-3921, hsa-miR-4776-5p, hsa-miR-3935, hsa-miR-744-5p, hsa-miR-4491, hsa-miR-378a-5p, hsa-miR-641, hsa-miR-29b-1-5p, hsa-miR-302b-5p, hsa-miR-670-3p, hsa-miR-6849-3p, hsa-miR-4714-5p, hsa-miR-619-5p, hsa-miR-6715a-3p, hsa-miR-1295a, hsa-miR-520c-3p, hsa-miR-6889-5p, hsa-miR-138-2-3p, hsa-miR-4643, hsa-miR-6511a-5p, hsa-miR-4781-3p, hsa-miR-181b-2-3p, hsa-miR-1238-3p, hsa-miR-99a-5p,
hsa-miR-6893-3p, hsa-miR-34c-3p, hsa-miR-30b-3p, hsa-miR-6858-3p, hsa-miR-6757-5p, hsa-miR-6853-3p, hsa-miR-6753-5p, hsa-miR-3684, hsa-miR-3144-5p, hsa-miR-25-3p, hsa-miR-5700, hsa-miR-1253, hsa-miR-3934-5p, hsa-miR-1256, hsa-miR-8485, hsa-miR-3127-5p, hsa-miR-18b-5p, hsa-miR-548d-5p, hsa-miR-3925-3p, hsa-miR-192-5p, hsa-miR-548b-3p, hsa-miR-204-3p, hsa-miR-6883-5p, hsa-miR-4482-3p, hsa-miR-224-5p,
hsa-miR-142-3p, hsa-miR-548am-5p, hsa-miR-939-3p, hsa-miR-5089-5p, hsa-miR-6748-5p, hsa-miR-4270, hsa-miR-1227-3p, hsa-miR-520d-3p, hsa-miR-6852-5p, hsa-miR-505-3p, hsa-miR-208b-5p, hsa-miR-1199-5p, hsa-miR-877-3p, hsa-miR-4276, hsa-miR-2113, hsa-miR-3649, hsa-miR-3606-3p, hsa-miR-223-5p, hsa-miR-1260a, hsa-miR-204-5p, hsa-miR-190a-3p, hsa-miR-616-5p, hsa-miR-19b-3p, hsa-miR-6854-5p, hsa-miR-6868-5p,
hsa-miR-3074-5p, hsa-miR-5692c, hsa-miR-7-5p, hsa-miR-6513-5p, hsa-miR-3659, hsa-miR-129-5p, hsa-miR-4645-3p, hsa-miR-6822-5p, hsa-miR-346, hsa-miR-4259, hsa-miR-548at-3p, hsa-miR-6499-3p, hsa-miR-6506-5p, hsa-miR-548s, hsa-miR-128-3p, hsa-miR-4692, hsa-miR-1301-3p, hsa-miR-4537, hsa-miR-2682-5p, hsa-miR-125a-3p, hsa-miR-548y, hsa-miR-759, hsa-miR-3663-5p, hsa-miR-93-3p, hsa-miR-4317,
hsa-miR-130a-5p, hsa-miR-766-3p, hsa-miR-30c-2-3p, hsa-miR-526b-3p, hsa-miR-6884-5p, hsa-miR-1252-3p, hsa-miR-6893-5p, hsa-miR-6863, hsa-miR-4468, hsa-miR-6501-3p, hsa-miR-1275, hsa-miR-580-3p, hsa-miR-4269, hsa-miR-516a-3p, hsa-miR-802, hsa-miR-6814-5p, hsa-miR-922, hsa-miR-3689b-3p, hsa-miR-4328, hsa-miR-652-3p, hsa-miR-658, hsa-miR-3192-3p, hsa-miR-3688-3p, hsa-miR-130b-3p, hsa-miR-8082,
hsa-miR-6740-5p, hsa-miR-2467-3p, hsa-miR-3179, hsa-miR-1271-5p, hsa-miR-302b-3p, hsa-miR-4433a-3p, hsa-miR-3660, hsa-miR-6737-5p, hsa-miR-4795-3p, hsa-miR-4436a, hsa-miR-5572, hsa-miR-376a-3p, hsa-miR-302a-5p, hsa-miR-186-5p, hsa-miR-542-5p, hsa-miR-6126, hsa-miR-6887-5p, hsa-miR-548au-5p, hsa-miR-6810-5p, hsa-miR-4676-5p, hsa-miR-4528, hsa-miR-491-3p, hsa-miR-6779-5p, hsa-miR-181b-3p, hsa-miR-4756-3p,
hsa-miR-6739-3p, hsa-miR-371a-5p, hsa-miR-139-5p, hsa-miR-4731-5p, hsa-miR-7156-5p, hsa-miR-4693-3p, hsa-miR-3124-3p, hsa-miR-15a-5p, hsa-miR-8062, hsa-miR-4745-5p, hsa-miR-765, hsa-miR-1200, hsa-miR-183-5p, hsa-miR-374a-5p, hsa-miR-7847-3p, hsa-miR-4749-3p, hsa-miR-5197-3p, hsa-miR-6788-5p, hsa-miR-603, hsa-miR-140-3p, hsa-miR-5006-3p, hsa-miR-6857-5p, hsa-miR-3689a-3p, hsa-miR-3122, hsa-miR-4493,
hsa-miR-6778-3p, hsa-miR-548c-5p, hsa-miR-548l, hsa-miR-148a-3p, hsa-miR-371b-5p, hsa-miR-548h-5p, hsa-miR-4739, hsa-miR-449c-3p, hsa-miR-363-3p, hsa-miR-7-1-3p, hsa-miR-3125, hsa-miR-548au-3p, hsa-miR-548ad-5p, hsa-miR-200c-3p, hsa-miR-302d-3p, hsa-miR-485-5p, hsa-miR-6719-3p, hsa-miR-607, hsa-miR-7515, hsa-miR-17-5p, hsa-miR-516b-3p, hsa-miR-15b-5p, hsa-miR-548bb-5p, hsa-miR-4495, hsa-miR-6720-5p,
hsa-miR-7-2-3p, hsa-miR-657, hsa-miR-299-5p, hsa-miR-122b-5p, hsa-miR-186-3p, hsa-miR-1260b, hsa-miR-4510, hsa-miR-212-3p, hsa-miR-602, hsa-miR-8085, hsa-miR-421, hsa-miR-6766-5p, hsa-miR-92a-2-5p, hsa-miR-495-3p, hsa-miR-4709-5p, hsa-miR-665, hsa-miR-30a-5p, hsa-miR-4522, hsa-miR-4657, hsa-miR-6881-3p, hsa-miR-3192-5p, hsa-miR-3973, hsa-miR-187-5p, hsa-miR-3613-3p, hsa-miR-5094,
hsa-miR-4803, hsa-miR-3152-5p, hsa-miR-5698, hsa-miR-596, hsa-miR-382-3p, hsa-miR-576-5p, hsa-miR-1-5p, hsa-miR-4703-5p, hsa-miR-548at-5p, hsa-miR-3678-3p, hsa-miR-619-3p, hsa-miR-4762-3p, hsa-miR-646, hsa-miR-6715b-5p, hsa-miR-181c-5p, hsa-miR-6804-5p, hsa-miR-4779, hsa-miR-4753-5p, hsa-miR-3134, hsa-miR-219a-1-3p, hsa-miR-8065, hsa-miR-6809-3p, hsa-miR-5697, hsa-miR-513c-5p, hsa-miR-6819-3p,
hsa-miR-372-3p, hsa-miR-8055, hsa-miR-125b-2-3p, hsa-miR-454-3p, hsa-miR-361-5p, hsa-miR-3663-3p, hsa-miR-4420, hsa-miR-4747-5p, hsa-miR-5010-5p, hsa-miR-342-3p, hsa-miR-6817-3p, hsa-miR-23a-3p, hsa-miR-190a-5p, hsa-miR-1273h-5p, hsa-miR-548as-3p, hsa-miR-4722-5p, hsa-miR-3148, hsa-miR-200b-3p, hsa-miR-4723-5p, hsa-miR-449b-5p, hsa-miR-5702, hsa-miR-3666, hsa-miR-6754-5p, hsa-miR-548as-5p, hsa-miR-125a-5p,
hsa-miR-6877-3p, hsa-miR-548ar-5p, hsa-miR-4668-5p, hsa-miR-31-3p, hsa-miR-145-3p, hsa-miR-6797-5p, hsa-miR-3941, hsa-miR-6509-5p, hsa-miR-215-5p, hsa-miR-6837-5p, hsa-miR-8081, hsa-miR-1252-5p, hsa-miR-627-5p, hsa-miR-1286, hsa-miR-193b-5p, hsa-miR-320b, hsa-miR-520d-5p, hsa-miR-5187-5p, hsa-miR-570-3p, hsa-miR-26b-5p, hsa-miR-107, hsa-miR-7151-3p, hsa-miR-8088, hsa-miR-1825, hsa-miR-6856-3p,
hsa-miR-4252, hsa-miR-412-3p, hsa-miR-450a-2-3p, hsa-miR-182-5p, hsa-miR-3137, hsa-miR-6873-3p, hsa-miR-4666a-5p, hsa-miR-106b-5p, hsa-miR-22-5p, hsa-miR-6836-5p, hsa-miR-3664-5p, hsa-miR-548v, hsa-miR-6505-3p, hsa-miR-548p, hsa-miR-6782-3p, hsa-miR-5192, hsa-miR-1911-5p, hsa-miR-4705, hsa-miR-6760-5p, hsa-miR-92a-3p, hsa-miR-302d-5p, hsa-miR-4653-5p, hsa-miR-8064, hsa-miR-6074, hsa-miR-548m,
hsa-miR-335-3p, hsa-miR-4534, hsa-miR-30e-5p, hsa-miR-7157-5p, hsa-miR-888-3p, hsa-miR-7110-3p, hsa-miR-96-5p, hsa-miR-6780a-5p, hsa-miR-216b-3p, hsa-miR-1298-3p, hsa-miR-548ay-5p, hsa-miR-4716-3p, hsa-miR-95-5p, hsa-miR-642b-5p, hsa-miR-3200-5p, hsa-miR-5011-5p, hsa-miR-101-5p, hsa-miR-3609, hsa-miR-6825-5p, hsa-miR-548ae-5p, hsa-miR-6878-3p, hsa-miR-6134, hsa-miR-764, hsa-miR-3910, hsa-miR-629-3p,
hsa-miR-4260, hsa-miR-4785, hsa-miR-32-5p, hsa-miR-617, hsa-miR-577, hsa-miR-548av-5p, hsa-miR-575, hsa-miR-548i, hsa-miR-6868-3p, hsa-miR-3934-3p, hsa-miR-6855-5p, hsa-miR-8070, hsa-miR-335-5p, hsa-let-7b-5p, hsa-miR-6816-3p, hsa-miR-505-5p, hsa-miR-515-5p, hsa-miR-4524a-3p, hsa-miR-19a-3p, hsa-miR-520e-3p, hsa-miR-4514, hsa-miR-586, hsa-miR-331-5p, hsa-miR-21-5p, hsa-miR-4518,
hsa-miR-423-3p, hsa-miR-5047, hsa-miR-3123, hsa-miR-93-5p, hsa-miR-548an, hsa-miR-3202, hsa-miR-7852-3p, hsa-miR-6512-5p, hsa-miR-6129, hsa-miR-6757-3p, hsa-miR-6125, hsa-miR-3173-3p, hsa-miR-4481, hsa-miR-4307, hsa-miR-6805-3p, hsa-miR-4768-5p, hsa-miR-329-5p, hsa-miR-6083, hsa-miR-20b-5p, hsa-miR-4464, hsa-miR-513c-3p, hsa-miR-4685-5p, hsa-miR-3668, hsa-miR-3117-3p, hsa-miR-3665,
hsa-miR-6793-5p, hsa-miR-362-3p, hsa-miR-18a-5p, hsa-miR-30c-1-3p, hsa-miR-548ay-3p, hsa-miR-20a-5p, hsa-miR-152-3p, hsa-miR-6795-5p, hsa-miR-6872-5p, hsa-miR-4507, hsa-miR-210-5p, hsa-miR-10b-5p, hsa-miR-6511b-5p, hsa-miR-8074, hsa-miR-615-3p, hsa-miR-4472, hsa-miR-569, hsa-miR-3151-5p, hsa-miR-132-3p, hsa-miR-4533, hsa-miR-3130-5p, hsa-miR-654-5p, hsa-miR-23c, hsa-miR-4744, hsa-miR-193b-3p,
hsa-miR-5000-5p, hsa-miR-541-3p, hsa-miR-582-5p, hsa-miR-548j-5p, hsa-miR-181a-5p, hsa-miR-371b-3p, hsa-miR-3121-3p, hsa-miR-6751-5p, hsa-miR-5739, hsa-miR-548t-3p, hsa-miR-3691-3p, hsa-miR-548t-5p, hsa-miR-4728-5p, hsa-miR-6798-5p, hsa-miR-423-5p, hsa-miR-6819-5p, hsa-miR-4768-3p, hsa-miR-4701-5p, hsa-miR-605-3p, hsa-miR-1305, hsa-miR-4784, hsa-miR-4756-5p, hsa-miR-4272, hsa-miR-6791-3p, hsa-miR-3680-3p,
hsa-miR-3658, hsa-miR-7111-3p, hsa-miR-101-3p, hsa-miR-380-3p, hsa-miR-6076, hsa-miR-548ap-5p, hsa-miR-205-5p, hsa-miR-6878-5p, hsa-miR-5680, hsa-miR-520h, hsa-miR-5688, hsa-miR-6515-5p, hsa-miR-1207-5p, hsa-miR-7111-5p, hsa-miR-409-3p, hsa-miR-676-5p, hsa-miR-124-3p, hsa-miR-330-3p, hsa-miR-6742-3p, hsa-miR-195-5p, hsa-miR-6075, hsa-miR-218-1-3p, hsa-miR-6751-3p, hsa-miR-548e-5p, hsa-let-7d-5p,
hsa-miR-527, hsa-miR-320a-3p, hsa-miR-6844, hsa-miR-3944-5p, hsa-miR-6516-3p, hsa-miR-424-5p, hsa-miR-5010-3p, hsa-miR-6777-5p, hsa-miR-511-5p, hsa-miR-6507-5p, hsa-miR-6866-5p, hsa-miR-4308, hsa-miR-3170, hsa-miR-4429, hsa-miR-33b-5p, hsa-miR-940, hsa-miR-3619-5p, hsa-miR-548o-5p, hsa-miR-2277-3p, hsa-miR-130a-3p, hsa-miR-5100, hsa-miR-6130, hsa-miR-92b-3p, hsa-miR-2116-5p, hsa-miR-6730-3p,
hsa-miR-6755-3p, hsa-miR-34c-5p, hsa-miR-301b-3p, hsa-miR-670-5p, hsa-miR-17-3p, hsa-miR-4695-5p, hsa-miR-3156-3p, hsa-miR-338-5p, hsa-miR-196a-5p, hsa-miR-5003-5p, hsa-miR-449c-5p, hsa-miR-548w, hsa-miR-6803-5p, hsa-miR-4659b-3p, hsa-miR-4799-3p, hsa-miR-6754-3p, hsa-miR-559, hsa-miR-548ah-5p, hsa-miR-6781-5p, hsa-miR-8063, hsa-miR-149-5p, hsa-miR-6077, hsa-miR-302c-5p, hsa-miR-144-3p, hsa-miR-205-3p,
hsa-miR-122-5p, hsa-miR-623, hsa-miR-636, hsa-miR-6758-5p, hsa-miR-7150, hsa-miR-329-3p, hsa-miR-4441, hsa-miR-27a-3p, hsa-miR-4438, hsa-miR-520b-3p, hsa-miR-152-5p, hsa-miR-7159-5p, hsa-miR-372-5p, hsa-miR-6792-5p, hsa-miR-3654, hsa-miR-188-3p, hsa-miR-6731-5p, hsa-let-7a-5p, hsa-miR-944, hsa-miR-6827-5p, hsa-miR-506-3p, hsa-miR-506-5p, hsa-miR-1229-3p, hsa-miR-498-5p, hsa-miR-4736,
hsa-miR-1299, hsa-miR-143-5p, hsa-miR-6832-3p, hsa-miR-6859-5p, hsa-miR-4644, hsa-miR-561-3p, hsa-miR-4310, hsa-miR-3175, hsa-miR-195-3p, hsa-miR-6794-5p, hsa-miR-5588-5p, hsa-miR-3942-5p, hsa-miR-4635, hsa-miR-512-3p, hsa-miR-3646, hsa-miR-6870-5p, hsa-miR-30b-5p, hsa-miR-374b-3p, hsa-miR-6127, hsa-miR-4665-5p, hsa-miR-4295, hsa-miR-492, hsa-miR-513b-5p, hsa-miR-3119, hsa-miR-3182,
hsa-miR-6895-5p, hsa-miR-320c, hsa-miR-552-3p, hsa-miR-302e, hsa-miR-6856-5p, hsa-miR-583, hsa-miR-7152-5p, hsa-miR-4435, hsa-miR-5002-5p, hsa-miR-502-5p, hsa-miR-1827, hsa-miR-4465, hsa-miR-3926, hsa-miR-197-3p, hsa-miR-3133, hsa-miR-3187-3p, hsa-miR-1255b-5p, hsa-miR-34b-5p, hsa-miR-3194-3p, hsa-miR-4267, hsa-miR-6837-3p, hsa-miR-5186, hsa-miR-6750-5p, hsa-miR-34a-5p, hsa-miR-543,
hsa-miR-8054, hsa-miR-26a-5p, hsa-miR-3671, hsa-miR-5196-5p, hsa-miR-30c-5p, hsa-miR-6838-5p, hsa-miR-6133, hsa-miR-544b, hsa-miR-208a-5p, hsa-miR-877-5p, hsa-miR-218-5p, hsa-miR-4319, hsa-miR-23b-3p, hsa-miR-761, hsa-miR-7106-5p, hsa-miR-4646-5p, hsa-miR-181d-5p, hsa-miR-4729, hsa-miR-1229-5p, hsa-miR-429, hsa-miR-3916, hsa-miR-3132, hsa-miR-3919, hsa-miR-10a-5p, hsa-miR-4690-3p,
hsa-miR-3913-5p, hsa-miR-148b-3p, hsa-miR-524-5p, hsa-miR-6755-5p, hsa-miR-6512-3p, hsa-miR-31-5p, hsa-miR-6811-5p, hsa-miR-29c-3p, hsa-miR-548aa, hsa-miR-4652-3p, hsa-miR-3140-3p, hsa-miR-6876-5p, hsa-miR-4763-3p, hsa-miR-6763-5p, hsa-miR-184, hsa-miR-548az-5p, hsa-miR-6823-5p, hsa-miR-6132, hsa-miR-4314, hsa-miR-6777-3p, hsa-miR-6888-5p, hsa-miR-6797-3p, hsa-miR-3940-5p, hsa-miR-4519, hsa-miR-5692a,
hsa-miR-2682-3p, hsa-miR-5682, hsa-miR-4256, hsa-miR-3914, hsa-miR-210-3p, hsa-miR-4711-5p, hsa-miR-6756-5p, hsa-miR-3154, hsa-miR-6165, hsa-miR-221-3p, hsa-miR-2117, hsa-miR-301a-3p, hsa-miR-373-5p, hsa-miR-6807-5p, hsa-miR-2052, hsa-miR-4447, hsa-miR-4273, hsa-miR-10b-3p, hsa-miR-1343-5p, hsa-miR-106a-5p, hsa-miR-3918, hsa-miR-5706, hsa-miR-8073, hsa-miR-6735-3p, hsa-miR-3120-3p,
hsa-miR-6124, hsa-miR-671-5p, hsa-miR-497-5p, hsa-miR-8089, hsa-miR-3150b-3p, hsa-miR-339-5p, hsa-miR-3197, hsa-miR-1249-5p, hsa-miR-3667-3p, hsa-miR-374b-5p, hsa-miR-3908, hsa-miR-3689c, hsa-miR-4766-3p, hsa-miR-1266-5p, hsa-miR-4303, hsa-miR-4755-3p, hsa-miR-6734-3p, hsa-miR-3150a-3p, hsa-miR-7162-5p, hsa-miR-548ab, hsa-miR-4263, hsa-miR-887-5p, hsa-miR-939-5p, hsa-miR-6808-5p, hsa-miR-3662,
hsa-miR-486-3p, hsa-miR-6715b-3p, hsa-miR-513a-5p, hsa-miR-197-5p, hsa-miR-3942-3p, hsa-miR-891b, hsa-miR-6833-3p, hsa-miR-126-5p, hsa-miR-627-3p, hsa-miR-6765-5p, hsa-miR-892c-5p, hsa-miR-92b-5p, hsa-miR-185-5p, hsa-miR-5685, hsa-miR-4782-5p, hsa-miR-6785-5p, hsa-miR-6131, hsa-miR-520g-3p, hsa-miR-1264, hsa-miR-4659a-3p, hsa-miR-6861-3p, hsa-miR-539-5p, hsa-miR-519d-3p, hsa-miR-4682, hsa-miR-520a-3p,
hsa-miR-5000-3p, hsa-miR-6769a-5p, hsa-miR-514b-5p, hsa-miR-1193, hsa-miR-4700-5p, hsa-miR-16-2-3p, hsa-miR-1255a, hsa-miR-588, hsa-miR-5584-5p, hsa-miR-625-5p, hsa-miR-548n, hsa-miR-4699-3p, hsa-miR-500b-3p, hsa-miR-214-3p, hsa-miR-3661, hsa-miR-4526, hsa-miR-6841-3p, hsa-miR-4525, hsa-miR-4668-3p, hsa-miR-3925-5p, hsa-miR-4487, hsa-miR-4653-3p, hsa-miR-6882-5p, hsa-miR-519e-5p, hsa-miR-190b-5p,
hsa-miR-4742-5p, hsa-miR-6830-3p, hsa-miR-4511, hsa-miR-2115-5p, hsa-miR-7109-5p, hsa-miR-5589-5p, hsa-miR-1321, hsa-miR-516b-5p, hsa-miR-937-5p, hsa-miR-4482-5p, hsa-miR-4254

microRNA set: positive regulation of nuclear-transcribed mRNA poly(A) tail shortening (GO:0060213)
